Organism: Mus musculus
Source: Mouse Genome Informatics, Mammalian Phenotype annotations of single-gene genotypes

Genes whose perturbation gives this phenotype (12):
- Ptgs2 (prostaglandin-endoperoxide synthase 2): Ptgs2<tm1Unc>/Ptgs2<tm1Unc> PMID:8521477
- Plvap (plasmalemma vesicle associated protein): Plvap<tm1.2Rvst>/Plvap<tm1.2Rvst> PMID:23237953
- Nlrp6 (NLR family, pyrin domain containing 6): Nlrp6<tm1Macha>/Nlrp6<tm1Macha> PMID:21593405
- Ace2 (angiotensin converting enzyme 2): Ace2<em1Cya>/Y PMID:33097186
- Clec1b (C-type lectin domain family 1, member b): Clec1b<tm1Mlkn>/Clec1b<tm1Mlkn> PMID:20363774
- Epcam (epithelial cell adhesion molecule): Epcam<tm1.2Msiv>/Epcam<tm1.2Msiv> PMID:24337010
- Bcr (BCR activator of RhoGEF and GTPase): Bcr<tm1Hkp>/Bcr<tm1Hkp> PMID:7889565
- Tie1 (tyrosine kinase with immunoglobulin-like and EGF-like domains 1): Tie1<tm1Sato>/Tie1<tm1Sato> PMID:7596437
- Raph1 (Ras association (RalGDS/AF-6) and pleckstrin homology domains 1): Raph1<tm1.2Fbg>/Raph1<tm1.2Fbg> PMID:27045955
- Calcrl (calcitonin receptor-like): Calcrl<tm1Kmca>/Calcrl<tm1Kmca> PMID:16537897
- Pdpn (podoplanin): Pdpn<tm1(cre)Mlkn>/Pdpn<tm1(cre)Mlkn> PMID:20363774
- Cyrib (CYFIP related Rac1 interactor B): Cyrib<m1Ivdi>/Cyrib<m1Ivdi> PMID:31285585

Phenotype: intestinal edema
an accumulation of an excessive amount of serous fluid in the intestine or intestinal cells
Identifier: MP:0003288
Synonyms: intestinal oedema
Parent terms: is a abnormal intestine morphology; is a edema
